Organism: Dictyostelium discoideum
Source: Gene Ontology annotations
Aspect: cellular component
Further genes annotated only to more specific terms: 304
Evidence codes: IEA electronic annotation

Genes annotated directly (2):
- cox1/2: part of, IEA
- sdhD (complex II, cytochrome b small subunit): part of, IEA

GO term: membrane protein complex
Any protein complex that is part of a membrane.
Identifier: GO:0098796
Parent terms: is a protein-containing complex; part of membrane
Child terms with annotated genes: glycosylphosphatidylinositol-N-acetylglucosaminyltransferase (GPI-GnT) complex (3); ESCRT I complex (3); ESCRT II complex (3); ESCRT III complex (8); ER ubiquitin ligase complex (1); signal recognition particle receptor complex (2); signal peptidase complex (4); phosphatidylinositol 3-kinase complex (8); oligosaccharyltransferase complex (9); proton-transporting two-sector ATPase complex (23); membrane coat (51); AP-type membrane coat adaptor complex (24); HOPS complex (6); retromer complex (5); retromer, tubulation complex (1); retromer, cargo-selective complex (2); NADH dehydrogenase complex (32); SNARE complex (33); endoplasmic reticulum Sec complex (1); Sec62/Sec63 complex (1); proton-transporting two-sector ATPase complex, proton-transporting domain (6); proton-transporting two-sector ATPase complex, catalytic domain (7); vacuolar transporter chaperone complex (2); VCP-NPL4-UFD1 AAA ATPase complex (4); Vps55/Vps68 complex (2); GPI-anchor transamidase complex (6); UDP-N-acetylglucosamine transferase complex (1); respiratory chain complex II (succinate dehydrogenase) (4); pore complex (1); PAS complex (1); translocon complex (3); clathrin complex (2); Ragulator complex (5); EMC complex (8); plasma membrane protein complex (50); outer mitochondrial membrane protein complex (12); inner mitochondrial membrane protein complex (18); transmembrane transporter complex (80)
